Organism: Mus musculus
Source: MSigDB 2026.2.Mm, Reactome pathways

Members (6):
- Slc5a12 (solute carrier family 5 (sodium/glucose cotransporter), member 12)
- Slc5a8 (solute carrier family 5 (iodide transporter), member 8)
- Slc25a11 (solute carrier family 25 (mitochondrial carrier oxoglutarate carrier), member 11)
- Slc17a5 (solute carrier family 17 (anion/sugar transporter), member 5)
- Slc25a10 (solute carrier family 25 (mitochondrial carrier, dicarboxylate transporter), member 10)
- Slc25a1 (solute carrier family 25 (mitochondrial carrier, citrate transporter), member 1)

Gene set: REACTOME_ORGANIC_ANION_TRANSPORT_BY_SLC5_17_25_TRANSPORTERS
Organic anion transport by SLC5/17/25 transporters
Exact source: R-MMU-428643
